Gene list: ZNF107 human tf ARCHS4 coexpression
Species: Homo sapiens
Database: Enrichr library ARCHS4 TFs Coexp
Set type: genes whose expression correlates most with the named gene across public RNA-seq samples
Resource: http://amp.pharm.mssm.edu/archs4

Genes (299):
TTF2, CD37, SPDYE16, FCRL2, RO60, ZNF525, G3BP1, NASP, FNBP4, ZNF846, ZNF260, GCC2, MRE11, INTS8, CD1B, IKZF3, CDCA7L, ARL15, DTX1, DCAF16, SH3TC1, G2E3, RESF1, HNRNPA1, XRCC2,
MTNAP1, ZNF121, ZBTB44, STAP1, PCF11, HELB, CARMIL2, ATAD2B, ULK4P3, DCLRE1A, ZNF207, RP11-289A15.1, RP11-573D15.1, FANCL, PDE7A, DNTTIP2, DCP2, ZNF268, VASH2, CNTRL, ALG10B, CHD1, CD1E, GLB1L3, NAE1,
CRLF3, S100A11P2, MCM7, PAX5, NIBAN3, SP110, HNRNPU, SRSF10, CDK6, BRCA2, PPP6R3, PEX1, HELLS, ZNF37BP, ZNF551, SLC16A1, FAM111B, ZNF880, FBXO43, POLA1, SMG1, MAPK1IP1L, SCAF11, TRA2B, ZNF814,
PIKFYVE, FCMR, RIF1, MAD2L1, FANCD2, PHF3, RP11-255H23.5, RP11-255H23.2, RFC1, HMGB1, ZGRF1, SRSF3, CBX5, FCRLA, PAXIP1, NUP54, ZNF92, ZNF714, RICTOR, CLLU1, SFXN2, THADA, PPAT, CEP295, TCF7,
PRR14L, CH17-262O2.1, PSIP1, MIS18BP1, TRBV6-6, IKZF1, IRAG2, GINS1, TRAF5, L1TD1, LDHB, TMEM131L, BLM, PPWD1, TMX1, KIF15, STRN3, FCRL1, NANOG, C1D, GEN1, ZNF736, VCPIP1, CLEC2D, CENPK,
GPR50, BRIP1, JADE1, RUBCNL, GABPA, ERCC6L, ZNF138, TFDP2, CD19, LRRC58, ZBTB1, ZNF91, BTLA, PUM2, HNRNPA2B1, PTCD3, ZFAND6, CREB1, ZBTB24, ZNF93, SMAD2, FUBP1, LSM8, CCNE2, MDM4,
TXLNGY, PLEKHG1, NAA25, OSBPL8, ZCCHC7, RBBP4, SMCHD1, GRAPL, RNGTT, ATM, ANP32E, SENP1, MAK16, AASS, ARHGAP11B, PRDM2, E2F5, WRN, NEDD1, RCSD1, ZNF24, PHF6, KMT2C, TBL1XR1, BLK,
ZNF100, LY9, PHC3, ZNF549, ZNF431, KIF11, MYSM1, PAWR, IKZF2, ZNF614, ATAD5, ZBTB33, MRPL42, LEF1, MEX3C, MSH2, STYX, SMC3, HAUS2, CPSF6, OGT, MCM8, RP11-201O14.1, SEPTIN6, MMS22L,
PRPF40A, RBM39, UBR5, TNFRSF13C, PDPN, SUV39H2, BARD1, MAP3K1, NCKAP1L, MS4A1, KRR1, RP11-564A8.8, CNOT7, TERF1, SMC4, ZNF695, QSER1, CEP95, CCDC138, RBMX, SINHCAF, CARD11, SP3, AC007389.1, CD79A,
ZNF486, HAUS1, DCAF13, ZNF101, NPAT, PLEKHA2, DHX35, MACIR, TESK2, BCLAF1, C3orf38, RALGPS2, SMU1, MSH6, NAA15, CTDSPL2, CLEC17A, CHEK1, SUGT1, SRP9, KLHL6, SYNE2, SHPRH, STX7, MYB,
SETP10, MTX3, METTL8, TMPO, RANBP17, N4BP2L2, FCRL5, NUP50, SF3B1, ZNF680, CRIPTO, SKA3, GVINP1, LBR, PAN3, SRSF7, RP11-378J18.10, BTAF1, XPO1, AC096921.2, ALG13, PRDX3P1, PNRC2, PAICS, DDX5,
ZNF813, FCRL3, ESCO1, BCL2, GPBP1, STK4, TLR10, KNTC1, WDHD1, KANSL1, ZNF808, PPP4R3A, SLC38A1, ADAM28, ETNK1, MLLT10, JMJD1C, WDR36, SKA1, TYW5, MOB1A, ZNF492, PARP15, BUB1B
